# hsa-miR-512-3p

Organism: Homo sapiens
Source: miRecords validated targets

Validated targets (1):
- CFLAR (CASP8 and FADD like apoptosis regulator): PMID 20372864
